Organism: Nakaseomyces glabratus CBS 138
Source: Gene Ontology annotations
Aspect: molecular function
Evidence codes: IEA electronic annotation

Genes annotated directly (1):
- CAGL0K03729g: enables, IEA

Further genes annotated to more specific terms (2):
CAGL0L04598g, CAGL0C03113g

GO term: RNA cap binding
Binding to a 7-methylguanosine (m7G) group or derivative located at the 5' end of an RNA molecule.
Identifier: GO:0000339
Parent terms: is a RNA binding
Child terms with annotated genes: RNA 7-methylguanosine cap binding (2)
